# immunodeficiency 9

Organism: Xenopus tropicalis
Source: Alliance of Genome Resources disease annotations
Evidence codes: IEA electronic annotation

A T cell deficiency characterized by early onset of recurrent infections due to defective T-cell activation, ectodermal dysplasia, and congenital myopathy that has material basis in homozygous or compound heterozygous mutation in the ORAI1 gene, which encodes a subunit of the plasma membrane calcium channel CRAC, on chromosome 12q24.31.

Associated genes (1):
- orai1 (ORAI calcium release-activated calcium modulator 1): implicated via orthology, IEA based on ORAI1 (Hsa)

Identifier: DOID:0111976
Synonyms: CID due to ORAI1 deficiency; combined immunodeficiency due to ORAI1 deficiency; IMD9; immune dysfunction with T-cell inactivation due to calcium entry defect 1
Parent terms: is a autosomal recessive disease; is a T cell deficiency; is a severe combined immunodeficiency
